GO term: response to estrogen
Species: Macaca mulatta
Database: Gene Ontology annotations
Description: Any process that results in a change in state or activity of a cell or an organism (in terms of movement, secretion, enzyme production, gene expression, etc.) as a result of stimulus by an estrogen, C18 steroid hormones that can stimulate the development of female sexual characteristics.
Identifier: GO:0043627
Synonyms: response to estrogen stimulus; response to oestrogen stimulus
Parent terms: is a response to hormone
Child terms with annotated genes: cellular response to estrogen stimulus (14)
Aspect: biological process
Evidence codes: IBA biological aspect of ancestor; IEA electronic annotation

Genes annotated directly (4):
- CITED1 (Cbp/p300 interacting transactivator with Glu/Asp rich carboxy-terminal domain 1): involved in, IBA
- CITED2 (Cbp/p300 interacting transactivator with Glu/Asp rich carboxy-terminal domain 2): involved in, IBA; IEA
- CITED4 (Cbp/p300 interacting transactivator with Glu/Asp rich carboxy-terminal domain 4): involved in, IBA; IEA
- ZNF366 (zinc finger protein 366): involved in, IBA; IEA

Genes annotated directly: involved in, IEA (12):
- ASH2L (ASH2 like, histone lysine methyltransferase complex subunit)
- BCAS3 (BCAS3 microtubule associated cell migration factor)
- CYP27B1 (cytochrome P450 family 27 subfamily B member 1)
- EP300 (E1A binding protein p300)
- ESR1 (estrogen receptor 1)
- GATA3 (GATA binding protein 3)
- GHRHR (growth hormone releasing hormone receptor)
- KMT2D (lysine methyltransferase 2D)
- KRT19 (keratin 19)
- RBBP5 (RB binding protein 5, histone lysine methyltransferase complex subunit)
- SLC34A2 (solute carrier family 34 member 2)
- WBP2 (WW domain binding protein 2)

Further genes annotated to more specific terms (11):
- AR (androgen receptor)
- ARID5A (AT-rich interaction domain 5A)
- CDK12 (cyclin dependent kinase 12)
- CLDN18 (claudin 18)
- CRHBP (corticotropin releasing hormone binding protein)
- PELP1 (proline, glutamate and leucine rich protein 1)
- RARA (retinoic acid receptor alpha)
- SERPINB9 (serpin family B member 9)
- SFR1 (SWI5 dependent homologous recombination repair protein 1)
- SFRP1 (secreted frizzled related protein 1)
- TRIM24 (tripartite motif containing 24)
